Organism: Mus musculus
Source: Alliance of Genome Resources curated wild-type expression
Aspect: anatomical structure

Genes expressed here (6):
- Nid1 (nidogen 1): (TS25, immunohistochemistry) PMID:23559562; (TS22, immunohistochemistry) PMID:7925005
- Itgb1 (integrin beta 1 (fibronectin receptor beta)): (TS25, immunohistochemistry) PMID:23559562
- Fn1 (fibronectin 1): (TS23, immunohistochemistry) PMID:8937746
- Baz2a (bromodomain adjacent to zinc finger domain, 2A): (TS23, RNA in situ)
- Emilin1 (elastin microfibril interfacer 1): (TS23, RNA in situ)
- Lamc2 (laminin, gamma 2): (TS22, immunohistochemistry) PMID:7882992

Structure: glomerular basement membrane of maturing renal corpuscle
Identifier: EMAPA:30965
Parent terms: part of maturing glomerular tuft
